Organism: Homo sapiens
Source: Enrichr library Elsevier Pathway Collection
Set type: genes taking part in a curated pathway
Resource: http://www.transgene.ru/disease-pathways/

Genes (25):
ATM DCLRE1C FEN1 H2AX LIG3 LIG4 MIR100 MIR101-1 MIR18A MIR421 MRE11 NBN NHEJ1 PARP1 PARP2 PNKP POLB PRKDC RAD50 TP53BP1 WRN XRCC1 XRCC4 XRCC5 XRCC6

Gene list: Persistent Double Strand DNA non-Homologous Repair in Cancer
